telomere maintenance via telomerase
Xenopus tropicalis, Gene Ontology annotations

The maintenance of proper telomeric length by the addition of telomeric repeats by telomerase.

Identifier: GO:0007004
Synonyms: telomerase-dependent telomere maintenance
Parent terms: is a RNA-templated DNA biosynthetic process; is a telomere maintenance via telomere lengthening
Aspect: biological process
Evidence codes: IBA biological aspect of ancestor; IEA electronic annotation; ISS sequence or structural similarity

Genes annotated directly (4):
- nhp2 (NHP2 ribonucleoprotein): acts upstream of or within, ISS
- acd (ACD shelterin complex subunit and telomerase recruitment factor): acts upstream of or within, IEA
- hmbox1 (homeobox containing 1): acts upstream of or within, IEA
- gar1 (GAR1 homolog, ribonucleoprotein): acts upstream of or within, ISS

Genes annotated directly: involved in, IBA (4):
ptges3, rad50, terf1, tert
